ribosome
Drosophila melanogaster, Gene Ontology annotations

An intracellular organelle, about 200 A in diameter, consisting of RNA and protein. It is the site of protein biosynthesis resulting from translation of messenger RNA (mRNA). It consists of two subunits, one large and one small, each containing only protein and RNA. Both the ribosome and its subunits are characterized by their sedimentation coefficients, expressed in Svedberg units (symbol: S). Hence, the prokaryotic ribosome (70S) comprises a large (50S) subunit and a small (30S) subunit, while the eukaryotic ribosome (80S) comprises a large (60S) subunit and a small (40S) subunit. Two sites on the ribosomal large subunit are involved in translation, namely the aminoacyl site (A site) and peptidyl site (P site). Ribosomes from prokaryotes, eukaryotes, mitochondria, and chloroplasts have characteristically distinct ribosomal proteins.

Identifier: GO:0005840
Parent terms: is a intracellular membraneless organelle
Child terms with annotated genes: organellar ribosome (82); cytosolic ribosome (195); ribosomal subunit (173)
Aspect: cellular component
Evidence codes: IBA biological aspect of ancestor; IDA direct assay; IEA electronic annotation; ISS sequence or structural similarity

Genes annotated directly (10):
- RpS29 (Ribosomal protein S29): located in, IEA | part of, ISS
- RpLP0 (Ribosomal protein LP0): located in, IDA PMID:8932386
- RpS5a (Ribosomal protein S5a): is active in, IBA
- sta (stubarista): located in, IDA PMID:10022917; IEA
- RpS26 (Ribosomal protein S26): located in, IEA | part of, ISS
- RpL22-like (Ribosomal protein L22-like): located in, IDA PMID:21138957; IEA
- mRpS7 (mitochondrial ribosomal protein S7): is active in, IBA
- RpS21 (Ribosomal protein S21): located in, IDA PMID:10022917; IEA
- RpS5b (Ribosomal protein S5b): is active in, IBA
- CG7182 (uncharacterized protein): colocalizes with, IBA

Genes annotated directly: is active in, IBA | located in, IEA (5):
- mRpL13 (mitochondrial ribosomal protein L13)
- RpL13A (Ribosomal protein L13A)
- mRpL4 (mitochondrial ribosomal protein L4)
- tko (technical knockout)
- RpS23 (Ribosomal protein S23)

Genes annotated directly: located in, IEA (214):
18SrRNA:CR41548, 18SrRNA:CR45838, 18SrRNA:CR45841, 28SrRNA:CR45837, 28SrRNA:CR45844, 5.8SrRNA:CR40454, 5.8SrRNA:CR45839, 5.8SrRNA:CR45842, 5.8SrRNA:CR45852, 5SrRNA:CR33353, 5SrRNA:CR33354, 5SrRNA:CR33355, 5SrRNA:CR33357, 5SrRNA:CR33358, 5SrRNA:CR33359, 5SrRNA:CR33360, 5SrRNA:CR33361, 5SrRNA:CR33362, 5SrRNA:CR33364, 5SrRNA:CR33365, 5SrRNA:CR33366, 5SrRNA:CR33367, 5SrRNA:CR33368, 5SrRNA:CR33369, 5SrRNA:CR33370,
5SrRNA:CR33372, 5SrRNA:CR33373, 5SrRNA:CR33374, 5SrRNA:CR33375, 5SrRNA:CR33376, 5SrRNA:CR33377, 5SrRNA:CR33378, 5SrRNA:CR33379, 5SrRNA:CR33380, 5SrRNA:CR33381, 5SrRNA:CR33382, 5SrRNA:CR33383, 5SrRNA:CR33384, 5SrRNA:CR33385, 5SrRNA:CR33386, 5SrRNA:CR33387, 5SrRNA:CR33388, 5SrRNA:CR33389, 5SrRNA:CR33390, 5SrRNA:CR33391, 5SrRNA:CR33392, 5SrRNA:CR33393, 5SrRNA:CR33394, 5SrRNA:CR33395, 5SrRNA:CR33396,
5SrRNA:CR33397, 5SrRNA:CR33398, 5SrRNA:CR33399, 5SrRNA:CR33400, 5SrRNA:CR33401, 5SrRNA:CR33402, 5SrRNA:CR33403, 5SrRNA:CR33404, 5SrRNA:CR33405, 5SrRNA:CR33406, 5SrRNA:CR33407, 5SrRNA:CR33408, 5SrRNA:CR33409, 5SrRNA:CR33410, 5SrRNA:CR33411, 5SrRNA:CR33412, 5SrRNA:CR33413, 5SrRNA:CR33414, 5SrRNA:CR33415, 5SrRNA:CR33417, 5SrRNA:CR33418, 5SrRNA:CR33419, 5SrRNA:CR33420, 5SrRNA:CR33421, 5SrRNA:CR33422,
5SrRNA:CR33423, 5SrRNA:CR33424, 5SrRNA:CR33425, 5SrRNA:CR33426, 5SrRNA:CR33427, 5SrRNA:CR33428, 5SrRNA:CR33429, 5SrRNA:CR33430, 5SrRNA:CR33431, 5SrRNA:CR33432, 5SrRNA:CR33433, 5SrRNA:CR33434, 5SrRNA:CR33435, 5SrRNA:CR33436, 5SrRNA:CR33437, 5SrRNA:CR33438, 5SrRNA:CR33439, 5SrRNA:CR33440, 5SrRNA:CR33441, 5SrRNA:CR33442, 5SrRNA:CR33443, 5SrRNA:CR33444, 5SrRNA:CR33445, 5SrRNA:CR33446, 5SrRNA:CR33447,
5SrRNA:CR33448, 5SrRNA:CR33449, 5SrRNA:CR33450, 5SrRNA:CR33451, 5SrRNA:CR33452, bonsai, CG10602, mRpL11, mRpL12, mRpL14, mRpL16, mRpL17, mRpL18, mRpL19, mRpL2, mRpL20, mRpL21, mRpL22, mRpL23, mRpL24, mRpL27, mRpL3, mRpL34, mRpL35, mRpL36,
mRpL37, mRpL49, mRpL9, mRpS11, mRpS14, mRpS16, mRpS17, mRpS18A, mRpS18B, mRpS18C, mRpS2, mRpS21, mRpS23, mRpS30, mRpS5, mRpS6, mRpS9, mt:lrRNA, pre-rRNA:CR45846, pre-rRNA:CR45856, RpL10, RpL11, RpL12, RpL13, RpL14,
RpL15, RpL17, RpL18, RpL18A, RpL19, RpL21, RpL22, RpL23, RpL23A, RpL26, RpL27, RpL27A, RpL28, RpL29, RpL3, RpL31, RpL32, RpL34a, RpL34b, RpL35, RpL35A, RpL36, RpL36A, RpL37-1, RpL37-2,
RpL37A, RpL38, RpL39, RpL4, RpL40, RpL41, RpL5, RpL6, RpL8, RpL9, RpLP1, RpLP2, RpS11, RpS12, RpS13, RpS14a, RpS14b, RpS15, RpS15Aa, RpS15Ab, RpS16, RpS17, RpS18, RpS19a, RpS19b,
RpS2, RpS20, RpS24, RpS27, RpS27A, RpS28-like, RpS28a, RpS28b, RpS30, RpS3A, RpS4, RpS6, RpS7, RpS8

Further genes annotated to more specific terms (61):
- mRpS34 (mitochondrial ribosomal protein S34)
- mRpS29 (mitochondrial ribosomal protein S29)
- RpL7 (Ribosomal protein L7)
- mRpL39 (mitochondrial ribosomal protein L39)
- RpS3 (Ribosomal protein S3)
- mRpS31 (mitochondrial ribosomal protein S31)
- mRpL10 (mitochondrial ribosomal protein L10)
- mRpL42 (mitochondrial ribosomal protein L42)
- CG4882 (uncharacterized protein)
- RpL7A (Ribosomal protein L7A)
- mRpL46 (mitochondrial ribosomal protein L46)
- CG12848 (uncharacterized protein)
- RpS25 (Ribosomal protein S25)
- mRpL48 (mitochondrial ribosomal protein L48)
- Ubi-p5E (Ubiquitin-5E)
- RpL30 (Ribosomal protein L30)
- CG11700 (uncharacterized protein)
- mRpL50 (mitochondrial ribosomal protein L50)
- mRpS35 (mitochondrial ribosomal protein S35)
- mRpL47 (mitochondrial ribosomal protein L47)
- mRpS10 (mitochondrial ribosomal protein S10)
- mRpS24 (mitochondrial ribosomal protein S24)
- mRpL55 (mitochondrial ribosomal protein L55)
- mt:srRNA (mitochondrial small ribosomal RNA)
- mRpL52 (mitochondrial ribosomal protein L52)
- CG14817 (uncharacterized protein)
- mRpL15 (mitochondrial ribosomal protein L15)
- RpL24 (Ribosomal protein L24)
- RpL7-like (Ribosomal protein L7-like)
- Ubi-p63E (Ubiquitin-63E)
- RpS9 (Ribosomal protein S9)
- RpLP0-like (Ribosomal protein LP0-like)
- mRpL51 (mitochondrial ribosomal protein L51)
- mRpL53 (mitochondrial ribosomal protein L53)
- mRpS26 (mitochondrial ribosomal protein S26)
- mRpL38 (mitochondrial ribosomal protein L38)
- mRpL54 (mitochondrial ribosomal protein L54)
- mRpS25 (mitochondrial ribosomal protein S25)
- mRpL30 (mitochondrial ribosomal protein L30)
- mRpL33 (mitochondrial ribosomal protein L33)
- RpS10b (Ribosomal protein S10b)
- CRIF (CR6-interacting factor)
- RpL10Aa (Ribosomal protein L10Aa)
- mRpL28 (mitochondrial ribosomal protein L28)
- mRpS28 (mitochondrial ribosomal protein S28)
- mRpS33 (mitochondrial ribosomal protein S33)
- CG6094 (uncharacterized protein)
- mRpL45 (mitochondrial ribosomal protein L45)
- mRpL44 (mitochondrial ribosomal protein L44)
- mRpL43 (mitochondrial ribosomal protein L43)
- RpL24-like (Ribosomal protein L24-like)
- RpS10a (Ribosomal protein S10a)
- pelo (pelota)
- CG12725 (uncharacterized protein)
- RpL10Ab (Ribosomal protein L10Ab)
- mRpL41 (mitochondrial ribosomal protein L41)
- mRpL32 (mitochondrial ribosomal protein L32)
- mRpL40 (mitochondrial ribosomal protein L40)
- Rack1 (Receptor of activated protein kinase C 1)
- mRpS22 (mitochondrial ribosomal protein S22)
- mRpL1 (mitochondrial ribosomal protein L1)
